Organism: Homo sapiens
Source: ChEA3 tissue library, osteoblast
Content: genes co-expressed with the factor in samples of this tissue

Co-expressed genes (300):
CARD18, GRPEL2P3, IGHV7-81, IGLC3, OR2AT2P, OR7E163P, RP11-273P3.1, RP11-63E5.1, SCGB1C1, TRDV2, AHCYP3, RP11-34E5.4, SP9, DLL1, CTBP2P2, CDX2, TBX20, CIR1P2, MAGEB6, ADGRG6, UTF1, SOX21, BEND4, CAMKV, NWD2,
L1CAM, AMH, CAVIN2, NRAP, SMYD1, WNT3A, TMEM235, GPR179, PAX7, TNNI1, IRS4, LHX6, SHD, CYP4F32P, GAGE12C, GAGE12D, MAGEB2, PPP1R26P3, RP1-66C13.4, RPL7P3, TRIM51BP, AC006548.26, AC073464.11, AP000362.1, CASP1P1,
CH17-60O17.1, CH17-60O17.4, CTD-2272G21.1, CTD-2526L21.2, CTD-2587H24.4, CTD-2651B20.2, DUX4L10, DUX4L11, DUX4L14, DUX4L15, ENSAP3, FAM8A3P, FGFR1OP2P1, GKN3P, HBZ, HMGB1P29, IGHV3-42, IGHV3-79, IGLV3-29, IGLV7-46, KRTAP8-2P, LA16C-349E11.1, MGAT2P1, MRPL50P1, MTCO2P4,
MYCLP2, NCOR1P3, OR8S21P, PPP1R2P5, RP11-1149M3.2, RP11-130N24.2, RP11-16F15.4, RP11-179A10.3, RP11-197B12.1, RP11-294C11.11, RP11-294C11.3, RP11-300I6.5, RP11-366M4.14, RP11-408E5.4, RP11-432M8.19, RP11-544M22.3, RP11-636N17.1, RP11-983G14.2, RP4-607J2.1, RPP40P2, SSR1P2, TRBV12-2, TRIM43CP, UGT1A5, UNCX,
USP17L12, USP17L21, VDAC1P12, VN1R91P, MYOD1, VGLL2, WT1, GATA5, RP6-24A23.6, MYF5, OR10R3P, MEPE, MYH7, RP1-302G2.5, KCNH2, F13A1, RP11-320N7.1, AC006022.4, AF238380.8, FAM166AP1, FGF4, FIGLA, IL6RP1, MS4A13, OR7E83P,
RP11-230C9.1, RP5-1100H13.3, RP5-831C21.1, SPIC, TRIM49D1, YY1P1, TAC3, C6orf15, RAPSN, ELAVL2, ASB5, ACTC1, CHRND, MYMK, NCAPGP2, MYL1, PRAME, BPIFA1, XAGE1A, MYL2, LBX1, BECN2, GABRA3, MSTN, PRRT4,
NPY5R, POU4F1, NKX2-1, ADGRA1, ACTA1, HOXB8, PAGE2, RP11-96L14.8, MYOG, MYBPC1, ALPK3, CDH15, NOP56P2, SOX8, HOXB6, AVPR2, KCNQ2, OR2W3, CHRNA1, HOXB5, MNX1, UTS2R, NGFR, EPHA7, FNDC5,
SFRP5, TNNT2, PRDM13, DUSP9, VSIG2, XIRP2, KLHL41, SBK2, NKX2-4, FOXD3, MYO18B, CBFA2T3, SGCA, FITM1, CT45A10, CAV3, RP11-775A1.2, KRTAP10-6, SNAI1P1, MYL11, MMP9, DUSP13B, RP11-723C11.2, GZMB, KLK8,
SAGE1, MAPK15, HOXB9, HOXB3, PRR35, MB, TNFRSF13C, CKM, ARHGAP4, FLT4, JPH1, DUX4L13, GH2, IGHVII-65-1, NNAT, C12orf42, GBX1, HMX1, ARPP21, NES, TCF15, HS3ST5, TNNC1, SKP2, MYBPH,
C1orf226, GATA4, KLHL40, LAD1, GALNT13, MAGEA2, MYF6, ELMOD1, CHRNG, MAGEA1, PAGE5, IGFBPL1, MYO3A, PITX3, LTK, AL078584.1, TRIM58, ACTB, OR4M1, BMP7, NKX3-2, CTD-2318O12.1, OLIG2, HOOK1, GATM,
RBFOX1, TP73, MAGEA4, MUSK, AC079987.2, RP13-26D14.2, TRGV2, PRF1, FAM163B, CHRNA4, FGFR4, FXYD6, MGAT5B, WSCD1, RASGRF1, RP11-551L14.8, TMEM229A, EN2, VASH2, MEGF10, NKX1-2, MPO, ZBED10P, YBX2, HAND1,
TNNT3, RP1-85D24.1, PRPH, SFTA3, ILF3, CHRNB1, DOK7, OR2T8, COX6A2, QRFPR, LHX1, GNAZ, ADM5, LIN28B, REC8, CORO6, LRRC17, SMPX, GABRQ, TCAP, IGKV1OR-2, PDX1, SOWAHA, KCNJ4, NKAIN4

Transcription factor: BHLHE23 (basic helix-loop-helix family member e23)
